Organism: Homo sapiens
Source: miEAA, miRTarBase mature

microRNAs (2):
hsa-miR-26b-5p hsa-miR-504-5p

microRNA set: TP53I3
